Mannitol (HMDB00765)
Homo sapiens, Enrichr library HMDB Metabolites

Set type: enzymes and proteins linked to a metabolite
Resource: http://www.hmdb.ca/downloads

Genes (96):
PTS23A, FRYA, PTS38BC, FRVA, CHBA, SGCB, TAGT, AGAB, BGLF, FRWB, PTS35B, MANX, SGAB, ULAB, YPDD, PTS34B, PTS37C, PTS2A, PTS20A, PTS11A, MNGA, YPDH, CELC, MURP, PTHA,
PTS36B, PTS20B, EF0081, GATB, PTS35A, YADI, MTLA, CMTB, PTS, PTS15A, PTS18CBA, ANLN, GLVC, PTS1BCA, PTIB, FRUB, MALX, PTS30BCA, PTS28ABC, PTS27BCA, PTS5ABC, PTS15B, PTS32BC, PTSN, PTS4ABC,
PTS9AB, EF0080, ULAC, GLVB, PTS17A, PTS38A, PTS11BC, PTS32A, FRYB, PTS12BCA, FRVB, PTS19A, MANL, SRLB, PTS24BCA, CHBB, LICB, ASCF, FRWD, FRUA, PTS37A, TREB, SGCA, PTS36A, PTS2CB,
PTS31BC, PTS10A, PTS19B, HRSA, CRR, NAGE, PTS31A, PTS22CBA, PTSA, PTS33BCA, SRLE, MTLF, AGAV, CMTA, PTS37BC, PTSG, PTS21A, PTS25B, PTS16ABC, QRSL1, PTS23B
